Set: Palmitic acid
Species: Homo sapiens
Database: Harmonizome dataset HMDB Metabolites of Enzymes
Description: A straight-chain, sixteen-carbon, saturated long-chain fatty acid. (Chemical Entities of Biological Interest Ontology, CHEBI_15756)
Link: http://www.hmdb.ca/metabolites/HMDB00220
Set type: metabolite
Association: protein-metabolite associations by manual literature curation
Measurement: association by literature curation

Genes (79):
SLC27A6 PNPLA8 BCHE PLA2G2D PLA2G3 ASPG PLA2G4A PNPLA2 ACSL4 PLA2G2E PNLIPRP1 PNLIPRP3 ACY3 PLA2G4D PPARG ACY1 CES2 PNPLA3 LPL CES3 ASPA LIPC CLC LYPLA2 PNPLA6
PLA2G1B PLA2G12A PLA2G4B ACYP1 PLA2G4E ACOT8 PLA2G2F ASAH2 ASAH2B ACER1 THEM4 ACOT1 LYPLA1 SLC27A3 PLA2G5 PLA2G2A PLB1 ACSL5 CES1 ACYP2 LIPE ACSL6 LGALS13 CES5A SLC27A1
CEL FASN PPT1 ASAH1 PNLIPRP2 ACER2 LIPG LIPF PNPLA4 ACOT4 PLA2G10 PLA2G4F PLA2G6 ACOT2 ACSBG2 THEM5 PNLIP ACSBG1 PLIN2 OLAH PLA2G4C SLC27A4 ACSL3 ACOT7 CPT1B
ACSL1 HIPK1 BAAT PPT2
